Transcription factor: PITX3 (paired like homeodomain 3)
Species: Homo sapiens
Database: ChEA3 tissue library, heart
Content: genes co-expressed with the factor in samples of this tissue

Co-expressed genes (300):
HAPLN2, ADRA2B, PTH1R, ABHD8, NRTN, ZBTB42, B4GAT1, CSDC2, APBB1, RXRG, IL25, TSPAN15, PNMT, PRRT4, TAFA4, FRAT1, RTN4RL1, DOK4, ATP1A1, TUBA3D, ATG4D, NKX2-5, ALKBH5, FBXL15, ALDH4A1,
SLC25A42, GAS2L1, VCAM1, MAPK4, GPSM1, WFIKKN1, PWWP2B, TIGD3, FAM131C, MASP1, MIR1199, EFNA1, IRX2-DT, MYH6, POLRMT, METRN, TUBB4B, VSTM2L, TSC22D1, HDHD5, PLEKHH3, TMEM201, REPIN1, PDXP, PCBP4,
EXTL3, TMEM129, LRRC73, CLTB, PLEKHF1, BBLN, ZER1, TUBA3E, PSAPL1, IL17D, PPP2R1A, WNT2, ZNF219, HDAC5, NR2F6, SYNGR1, JPH2, VPREB3, AC007325.4, MACROD1, TBX2, COMTD1, ALDOA, UNCX, SDHAF1,
COL22A1, BORCS6, TUSC2, HIPK4, TPSD1, RHOD, SELENOW, VWDE, ENDOG, KLHL14, BCAT2, TPRN, CACNG6, ABTB2, ZNF865, BNIP3, PRDX2, OBSL1, HOGA1, NUDT16L1, RHOXF1, RP11-309L24.6, ITPKA, DNAI1, REM2,
FAM3A, OXLD1, MTCYBP4, AKAP8L, BCKDK, FAM222A, EFHD2, MRPL38, PCP2, C1QTNF4, ANKRD2, NFKBIL1, PTH2, MCAT, MIGA2, NFYB, CCDC107, FPGS, HID1, PTGES2, ATP1B1, RP11-216L13.16, HMOX2, PPP1R3F, HPR,
EPHA8, TRMU, TMEM161A, ENTPD6, PDK1, CRELD1, SAMD1, MTCYBP22, TPI1, ADGRG7, TMEM203, GRIA4, CRACR2B, PPM1J, DCXR, KLF15, TLE6, CASP9, LBH, MCRIP2, ACADS, SCMH1, HSPB1, MRPL28, AKAP3,
BCKDHA, CDC34, PIM3, SCRN2, SLC33A2, SMTNL2, BMP2, C5orf47, THAP11, HYAL2, FO538757.1, RP5-1187M17.10, GCAT, SRCIN1, CREM, TMEM259, COL23A1, EEF1A2, EEFSEC, CCR10, PHETA1, COQ8B, PGP, AAMP, MAGEF1,
DOK7, CIAO2B, MAPRE3, AVPR2, KLHDC3, ZNF541, MBD3, SORCS3, IRX3, RPP25L, ZNF524, LCN6, NATD1, ZSCAN1, ENTREP1, ARRDC1, NDUFS8, USH1G, SCAND1, GADD45GIP1, ZNF768, AC129492.1, TIMM17B, NEURL2, TPSB2,
ARHGEF10L, RNF5, RSPO3, SPSB3, AURKAIP1, MTCO1P22, GTPBP6, ADCK5, CHDH, B3GALT4, PMPCA, ITPK1, ANTKMT, MRPL32, SSTR5, GATA4, RALYL, C8orf82, MMP15, PIGQ, KRABD3, SC5D, ABHD14A, GYS1, PRX,
SNTA1, DOHH, DGCR6, LIN7B, RGS14, ARTN, MRPS18A, LAD1, CDK9, BRAT1, STX16-NPEPL1, RBM42, MDH2, CPS1, RNF208, DUS1L, CPTP, CITED4, ZSCAN18, NPFFR2, LYZL4, RP11-428P16.2, SMG5, MAF1, ROGDI,
EIF2S3B, DNAJB2, ABCG4, MZT2B, FUT5, ATP5F1B, LRRC14, SORCS1, ZMAT5, PNMA8B, LTK, DDX28, GJA3, ZFTRAF1, IRX2, TMEM121B, AC013262.1, MADD, PACSIN1, PCYT2, REEP6, GPR153, ZNF444, PROB1, UMODL1,
BAIAP2, TSSC4, PPP1R26, ERI3, TOM1, MRPS26, SCX, PRKCH, FBRSL1, NKX2-6, ATP5F1D, NKPD1, MAP2K3, RPS19BP1, R3HCC1, FIZ1, DCAF11, CDK2AP2, EPHB3, ASPRV1, TMED1, FAM162A, ECI1, ZNF511, HABP4
